PMC2896697-425939.f1.xls-UP-hsa-mir-1302
Homo sapiens, Enrichr library Rummagene signatures

Study: PMC2896697
Set type: gene sets mined from supplementary tables of open-access papers
Resource: https://rummagene.com/

Labelled up (90):
ABI1 ACSL6 AFF1 AKAP6 ANKRD52 APOA4 ATRX BACE1 C2CD2L CACNA1C CALM3 CBL CCDC32 CD207 CDK19 CTBP2 DDX6 DNAAF9 DNAJC22 DOCK3 DUSP3 EIF4E3 ENSA ENTPD1 EXT1
FAM120C FBXO11 FBXO41 FBXW7 FGFR2 GCSAM GPS2 HNRNPA3 KANK4 KDM7A LIN28A MAP2K3 MARK4 MAST3 MCAM MDGA1 MED1 MEF2D MIDEAS MMAB MRPS25 MTF1 MXD1 NPTX1 NR3C2
NRK ONECUT2 PAN2 PBX2 PDE11A PJA2 PLEKHS1 POU4F1 PRX RAB37 RAD23A RANBP10 RASL10B RETREG2 RIMS3 RPS6KA3 RUSC1 SCN4B SEMA5A SLC35E3 SLC4A4 SMAD2 SMCHD1 SOCS3 SORBS1
SZRD1 TMEM106B TNPO3 TRAF4 TRPS1 TYRO3 UBA6 USP15 USP48 VAPA VPS54 VSNL1 YWHAZ ZIC1 ZRANB1
